# GFA1

Organism: Saccharomyces cerevisiae
Source: Enrichr library PPI Hub Proteins
Set type: proteins that physically interact with the named protein or belong to its complex
Resource: http://amp.pharm.mssm.edu/X2K

Genes (124):
- MET7 (tetrahydrofolate synthase)
- BEM4 (Bem4p)
- NOP58 (RNA-processing protein NOP58)
- NMD5 (Nmd5p)
- MCM5 (MCM DNA helicase complex subunit MCM5)
- VPS13 (membrane morphogenesis protein VPS13)
- TUF1 (translation elongation factor Tu)
- PDA1 (pyruvate dehydrogenase (acetyl-transferring) subunit E1 alpha)
- PRR1 (serine/threonine protein kinase PRR1)
- UBX5 (DNA protein crosslink repair co-factor UBX5)
- GIM3 (tubulin-binding prefolding complex subunit GIM3)
- CDC28 (cyclin-dependent serine/threonine-protein kinase CDC28)
- ATG12 (Atg12p)
- DBP8 (ATP-dependent RNA helicase DBP8)
- SKN7 (kinase-regulated stress-responsive transcription factor SKN7)
- IES3 (Ies3p)
- NDI1 (NADH-ubiquinone reductase (H(+)-translocating) NDI1)
- PET9 (ADP/ATP carrier protein PET9)
- GLT1 (glutamate synthase (NADH))
- ARP7 (Arp7p)
- NIP7 (ribosome biosynthesis protein NIP7)
- SSK1 (mitogen-activated protein kinase kinase kinase SSK1)
- SSB1 (Hsp70 family ATPase SSB1)
- HXT7 (hexose transporter HXT7)
- TUB3 (alpha-tubulin TUB3)
- MPA43 (Mpa43p)
- SIW14 (putative tyrosine protein phosphatase SIW14)
- LYS12 (homoisocitrate dehydrogenase)
- UTP15 (snoRNA-binding rRNA-processing protein UTP15)
- SSA2 (Hsp70 family chaperone SSA2)
- NMD4 (Nmd4p)
- MFT1 (Mft1p)
- RVB2 (RuvB family ATP-dependent DNA helicase reptin)
- ACC1 (acetyl-CoA carboxylase ACC1)
- HRK1 (putative serine/threonine protein kinase HRK1)
- NIF3 (Nif3p)
- GSH1 (glutamate--cysteine ligase)
- SVL3 (Svl3p)
- RPN13 (proteasome regulatory particle lid subunit RPN13)
- ACO1 (aconitate hydratase ACO1)
- SEC15 (Rab GTPase-binding exocyst subunit SEC15)
- SHM2 (glycine hydroxymethyltransferase SHM2)
- SPT5 (transcription elongation factor SPT5)
- TEF4 (translation elongation factor EF1B gamma)
- RPL23A (60S ribosomal protein uL14 RPL23A)
- RPC40 (DNA-directed RNA polymerase core subunit RPC40)
- ILV3 (dihydroxy-acid dehydratase ILV3)
- UTP6 (snoRNA-binding rRNA-processing protein UTP6)
- NOP6 (Nop6p)
- TUB2 (beta-tubulin)
- ALD6 (aldehyde dehydrogenase (NADP(+)) ALD6)
- TRP3 (bifunctional anthranilate synthase/indole-3-glycerol-phosphate synthase)
- RAD51 (recombinase RAD51)
- UTP23 (rRNA-binding ribosome biosynthesis protein UTP23)
- RPO26 (DNA-directed RNA polymerase core subunit RPO26)
- CHK1 (serine/threonine protein kinase CHK1)
- ARP4 (Arp4p)
- SST2 (GTPase-activating protein SST2)
- SAM1 (methionine adenosyltransferase SAM1)
- DED81 (asparagine--tRNA ligase DED81)
- CPA2 (carbamoyl-phosphate synthase (glutamine-hydrolyzing) CPA2)
- ISR1 (putative protein kinase ISR1)
- DOS2 (Dos2p)
- GCN1 (Gcn1p)
- FPR4 (peptidylprolyl isomerase FPR4)
- GCN5 (histone acetyltransferase GCN5)
- MAE1 (malate dehydrogenase (oxaloacetate-decarboxylating))
- PSE1 (importin PSE1)
- KSS1 (mitogen-activated serine/threonine-protein kinase KSS1)
- RPL18A (60S ribosomal protein eL18 RPL18A)
- BCP1 (protein-transporting protein BCP1)
- PIR1 (beta-1,3-glucan linked protein)
- ASP1 (asparaginase ASP1)
- MSN5 (karyopherin MSN5)
- HSP82 (Hsp90 family chaperone HSP82)
- ARI1 (carbonyl reductase (NADPH-dependent) ARI1)
- UBP1 (ubiquitin-specific protease UBP1)
- AHA1 (Aha1p)
- APE2 (metallo-aminopeptidase)
- MDS3 (Mds3p)
- FDC1 (putative phenylacrylic acid decarboxylase FDC1)
- NUM1 (Num1p)
- RPN10 (proteasome regulatory particle base subunit RPN10)
- SEC2 (guanine nucleotide exchange factor SEC2)
- PIC2 (Cu/Pi carrier)
- RRP6 (exosome nuclease subunit RRP6)
- DBF2 (serine/threonine-protein kinase DBF2)
- YHB1 (flavohemoglobin)
- FCP1 (protein serine/threonine phosphatase)
- GDH1 (glutamate dehydrogenase (NADP(+)) GDH1)
- NPR1 (serine/threonine protein kinase NPR1)
- ACT1 (actin)
- INO80 (chromatin-remodeling ATPase INO80)
- TFB1 (TFIIH/NER complex subunit TFB1)
- VID27 (Vid27p)
- SSC1 (Hsp70 family ATPase SSC1)
- ARP2 (actin-related protein 2)
- NAM9 (mitochondrial 37S ribosomal protein uS4m NAM9)
- HCH1 (Hch1p)
- SEC7 (Arf family guanine nucleotide exchange factor SEC7)
- RPB2 (DNA-directed RNA polymerase II core subunit RPB2)
- SSA1 (Hsp70 family ATPase SSA1)
- HSC82 (Hsp90 family chaperone HSC82)
- RVB1 (RuvB family ATP-dependent DNA helicase pontin)
- LCB2 (serine C-palmitoyltransferase LCB2)
- UBA1 (E1 ubiquitin-activating protein UBA1)
- APA1 (bifunctional AP-4-A phosphorylase/ADP sulfurylase)
- RPA2
- CAR1 (arginase)
- NDC1 (Ndc1p)
- ARO1 (pentafunctional protein ARO1p)
- ARX1 (putative hydrolase)
- MSH3 (mismatch repair protein MSH3)
- FMP52 (Fmp52p)
- PRS3 (ribose phosphate diphosphokinase subunit PRS3)
- MRPL22 (mitochondrial 54S ribosomal protein uL22m MRPL22)
- NAF1 (RNA-binding snoRNP assembly protein)
- ILV2 (acetolactate synthase catalytic subunit)
- MDJ1 (Mdj1p)
- LAC1 (sphingosine N-acyltransferase LAC1)
- PSA1 (mannose-1-phosphate guanylyltransferase)
- THP2 (Thp2p)
- SSB2 (Hsp70 family ATPase SSB2)
- HOM2 (aspartate-semialdehyde dehydrogenase)
